Organism: Rattus norvegicus
Source: Alliance of Genome Resources disease annotations
Evidence codes: IEA electronic annotation

Associated genes (2):
- mt-Nd1 (NADH dehydrogenase 1, mitochondrial): implicated via orthology, IEA based on MT-ND1 (Hsa)
- Wfs1 (wolframin ER transmembrane glycoprotein): implicated via orthology, IEA based on WFS1 (Hsa)

Further genes annotated to more specific terms (1):
Cisd2

Disease: Wolfram syndrome
A syndrome that is characterized by diabetes mellitus, optic atrophy, and deafness.
Identifier: DOID:10632
Synonyms: diabetes insipidus and mellitus with optic atrophy and deafness; diabetes insipidus, diabetes mellitus, optic atrophy, and deafness; DIDMOAD; DIDMOAD syndrome; DIDMOADUD; WFS
Parent terms: is a Deaf-Blind Disorders; is a Hereditary Optic Atrophies; is a diabetes insipidus; is a type 1 diabetes mellitus
Child terms with annotated genes: autosomal dominant Wolfram syndrome (1); Wolfram syndrome 1 (1); Wolfram syndrome 2 (1)
